Gene group: Muvb complex groups (MUVB-C)
Species: Drosophila melanogaster
Database: FlyBase gene groups
Identifier: FBgg0001984
Child terms with annotated genes: Dream transcriptional repressor complex, rbf variant (DRM-R) (10); Myb-muvb transcriptional activation complex (MMC) (6); Testis-specific meiotic arrest complex (TMAC) (6); Muvb core subunits (MUVB) (5); Dream transcriptional repressor complex, rbf2 variant (DRM-R2) (9)

Dream transcriptional repressor complex, rbf variant (DRM-R) (10):
- Caf1-55 (Chromatin assembly factor 1, p55 subunit)
- Dp (DP transcription factor)
- E2f2 (E2F transcription factor 2)
- lin-52 (lin-52)
- mip120 (Myb-interacting protein 120)
- mip130 (Myb-interacting protein 130)
- mip40 (Myb-interacting protein 40)
- Myb (Myb oncogene-like)
- Rbf (Retinoblastoma-family protein)
- Rbf2 (Retinoblastoma-family protein 2)

Myb-muvb transcriptional activation complex (MMC) (6):
mip120, Caf1-55, mip130, lin-52, Myb, mip40

Testis-specific meiotic arrest complex (TMAC) (6):
- comr (cookie monster)
- Caf1-55 (Chromatin assembly factor 1, p55 subunit)
- tomb (tombola)
- aly (always early)
- topi (matotopetli)
- mip40 (Myb-interacting protein 40)

Muvb core subunits (MUVB) (5):
Caf1-55 lin-52 mip40 mip120 mip130

Dream transcriptional repressor complex, rbf2 variant (DRM-R2) (9):
Caf1-55, Dp, E2f2, lin-52, mip120, mip130, mip40, Myb, Rbf2
